chromosome localization
Bos taurus, Gene Ontology annotations

Any process in which a chromosome is transported to, or maintained in, a specific location.

Identifier: GO:0050000
Synonyms: chromosome localisation; establishment and maintenance of chromosome localization; establishment and maintenance of chromosome position
Parent terms: is a organelle localization
Child terms with annotated genes: homologous chromosome orientation in meiotic metaphase I (1); telomere localization (5); chromosome movement towards spindle pole (4); metaphase chromosome alignment (65); chromosome localization to nuclear envelope involved in homologous chromosome segregation (3); chromosome attachment to the nuclear envelope (2); microtubule plus-end directed mitotic chromosome migration (1)
Aspect: biological process
Evidence codes: IBA biological aspect of ancestor; IEA electronic annotation; ISS sequence or structural similarity

Genes annotated directly (3):
- BIRC5 (baculoviral IAP repeat containing 5): involved in, ISS
- NDE1 (nudE neurodevelopment protein 1): involved in, IEA
- NDEL1 (nudE neurodevelopment protein 1 like 1): involved in, IBA

Further genes annotated to more specific terms (72):
CHAMP1, KIF2C, SPC24, NUP160, H3-4, LOC132345077, MAP1S, SKA2, CDT1, CENPA, NUP62, LOC613345, CEP57, CHMP4A, CCNB1, TTK, CHMP4C, CHMP5, H3-3D, A0ACM8Q8X2, KIF2B, VPS4B, CENPE, KNL1, CHMP6,
CUL3, SPC25, LOC781224, KIF18A, KIF14, ABRAXAS2, ZW10, MEIOC, TEX14, SPDL1, KIFC1, CHMP3, H3-5, PSRC1, KATNB1, H3-3A, KASH5, GEM, AURKB, KPNB1, EML3, VPS4A, A0A3Q1M588, NUDC, SKA1,
RRS1, TERB2, A0A3Q1LMR9, ANKRD53, EML4, MAPRE1, CENPF, SEH1L, KIF22, ABRAXAS1, SPICE1, MIS12, RAB24, SKA3, KIF18B, TERB1, RB1, SACK1D, ZWINT, NUP98, CHMP1B, NDC80
